CAMA-1
Homo sapiens, Harmonizome dataset GDSC Cell Line Gene Expression Profiles

Set type: cell line
Association: gene-cell line associations by differential expression of gene across cell lines
Measurement: gene expression by microarray

High expression (218):
PANK3, SPCS2, CAPZA1, LAMTOR5, ZNF552, MARCHF5, MCCC2, S1PR5, KIAA0232, GOLGA7, DAP3, ATP5PB, ISOC1, ELOVL5, ELAPOR1, KMT5B, HARS2, RAP1A, H2AC6, GLO1, GEMIN8, FBXO9, H4C8, IRX5, RNF14,
TBC1D9, TIMM17A, TRPS1, GNAI3, KITLG, FNBP1L, WDR77, ZCCHC10, REEP5, NDUFA5, HSPB8, H3C10, H2AC15, CSAD, SAR1B, PLEKHF2, SKP1, SDHC, DDX46, EGLN2, ERLIN2, H3C4, NCAM2, LRRC1, VPS52,
ILF2, ZFP2, AKTIP, ASMT, PRLR, LHX5, PGR, XBP1, UTP14C, CEPT1, SORD, PROP1, GREB1, CYB5A, JTB, SCIN, LRP2, MFAP3L, ZSCAN16, EFHD1, NDUFA6, POLB, HIPK1, TEX13B, SERF2,
SIAH2, ASH2L, CUL4A, RND1, NAT1, GTF3C4, HDAC3, ZNF587, RUSC1, SEC22B, ADRA2A, WDR5B, H2BC5, IARS1, ESR1, INPP5J, ZNF652, H2BC12L, ABAT, UQCR10, BLVRA, PITX1, POGK, RHOB, ZSCAN9,
IL12A, GPR52, GDE1, SPDEF, DIO1, CARD14, LSM1, RAB5A, SIRAL2, PEX11A, H4C4, H2BC12, UBR2, FBXW2, ALG5, NHERF1, SIAH1, PGRMC2, ZNF24, SLC35A3, CDC23, SEC16A, SCGB2A2, F7, H2BC6,
PKDREJ, PPT1, DSTN, GTF2E1, VTCN1, H2AC13, GSTM3, GON4L, SCGB1D2, EIF3J, CSNK1A1, ZNF623, DR1, PSMA5, HERPUD1, VAV3, ALDH3B2, ADAM15, CTBP2, FBXO38, CLCC1, IQCH, CDSN, CAP2, STX6,
ELOVL2, DAPK3, MYBL1, RNF139, NEUROG3, SLC7A2, IGFBP5, GPC5, PEX11B, CACNG4, CCNG2, ELL3, IPPK, HNRNPAB, TMED5, SNRPC, CD47, TGFB3, ETF1, EMC3, H2BC9, PTPRS, MAPK9, NHP2, DGCR11,
TBC1D12, PLPBP, ISCA1, H4C5, PPP1R11, NDUFS2, FAM8A1, ERMP1, TESK2, IL6ST, TAF11, ZNF702P, GATA3, IL17RC, HYPK, CERS6, TYW2, UQCRQ, MRPL24, STAU2, PPA2, WDR55, STXBP3, PDIA3, RNF185,
CSNK2B, TMEM50B, KCNH4, NDUFAF1, FECH, RRS1, TOB1, HRH4, ATP6V1A, FOXA1, ZNF354A, GHR, PPP2CA, ADM2, MAN1A2, RNF13, ZNF250, KCTD20

Low expression (152):
LDHB, BRD7, YBX1, SLC9A6, CDC25A, SYMPK, JRKL, TKT, LIMD1, WDR6, NR2F2, FEN1, TBC1D1, ASAP1-IT1, BMP1, UBTD1, ARAP1, HMG20A, KLHL2, PLCG1, CLPB, SNPH, PSAT1, NCOR2, KIAA0894,
PRPF8, AACS, PAPSS2, FKBP8, NCAPD2, SPATS2L, PRKDC, DVL2, FAU, CYP3A4, TRIM15, FAM86C1P, RECQL, BLMH, MPRIP, DDB2, TAGLN, ABHD14A, PSMB1, BMAL2, P3H1, LRRC23, ECM1, KHNYN, ERCC6,
ADCY7, IFT54, ARHGEF1, EED, YEATS2, PGM1, ARL6IP4, BBS7, FOXM1, CDC25C, USP11, BTG3, TPI1, MARK2, RRP9, GNAI2, RASSF1, PRNP, TGFB1, RAD54L, ARID3B, RNGTT, AIM2, MAP7D1, RBM38,
CHST3, FPGS, NAP1L1, MTRF1, ATPAF2, FOSL2, MRE11, EPB41L2, EFHD2, NRDC, MRPL48, TRIM68, CNTRL, LBR, MEF2C, INPPL1, PKN2, LRP1, CDCA4, PKM, RAB33A, TAF1D, FOXN2, GPBP1L1, SLC4A1AP,
GNG11, FUT2, QSER1, CDK3, GDF11, BACH1, ENTPD4, SLC25A37, HOXB9, SH3GL2, CCDC88A, BCORL1, U2AF1, ALDH1L1, PITX2, NT5DC3, GAD1, TSPAN3, APOC1, MYL10, CACNA1A, C1GALT1, GAPDH, CYB5R2, FLCN,
USP33, DPY19L1P1, DLX4, UBE4B, OGFOD2, SPTBN1, PAX1, RHOF, SNRNP200, KLK6, MCAM, CLIP2, ST6GALNAC5, GTF2H3, PIP4K2A, B4GALT5, PLTP, IGF2BP3, VEZT, PFDN4, RTEL1, DMTN, UBR4, RBM6, ANK2,
CALML4, OAS2
